erythropoietin receptor binding
Xenopus laevis, Gene Ontology annotations

Binding to an erythropoietin receptor.

Identifier: GO:0005128
Parent terms: is a cytokine receptor binding
Aspect: molecular function
Evidence codes: IEA electronic annotation

Genes annotated directly (2):
- epo.L (erythropoietin L homeolog): enables, IEA
- epo.S (erythropoietin S homeolog): enables, IEA
